Organism: Homo sapiens
Source: MSigDB 2026.2.Hs, GO biological process

Members (19):
- ADIPOQ (adiponectin, C1Q and collagen domain containing)
- AGT (angiotensinogen)
- AGTR1 (angiotensin II receptor type 1)
- CORIN (corin, serine peptidase)
- CYBA (cytochrome b-245 alpha chain)
- EMP2 (epithelial membrane protein 2)
- F2R (coagulation factor II thrombin receptor)
- F2RL1 (F2R like trypsin receptor 1)
- GAS6 (growth arrest specific 6)
- GJA5 (gap junction protein alpha 5)
- INPP5K (inositol polyphosphate-5-phosphatase K)
- NPPB (natriuretic peptide B)
- NPR1 (natriuretic peptide receptor 1)
- OR51E2 (olfactory receptor family 51 subfamily E member 2)
- PDE1C (phosphodiesterase 1C)
- PDGFB (platelet derived growth factor subunit B)
- PTPRO (protein tyrosine phosphatase receptor type O)
- SPX (spexin hormone)
- STC1 (stanniocalcin 1)

Set: GOBP_REGULATION_OF_RENAL_SYSTEM_PROCESS
regulation of renal system process
Exact source: GO:0098801
